collagen disease
Homo sapiens, DISEASES (Jensen lab), knowledge channel; confidence from 1 to 5

A connective tissue disease that characterized by connective tissue disease that has material basis in inheritable defects in collagen.

Identifier: DOID:854
Synonyms: collagen diseases; collagen disorder
Parent terms: is a connective tissue disease
Child terms with annotated genes: Kniest dysplasia (1); Alport syndrome (7); osteogenesis imperfecta (27); Ehlers-Danlos syndrome (22); scleroderma (6); epidermolysis bullosa dystrophica (1)

Genes annotated directly (4):
- COL12A1 (collagen type XII alpha 1 chain): confidence 5, MedlinePlus
- PRDM5 (PR/SET domain 5): confidence 5, MedlinePlus
- THBS2 (thrombospondin 2): confidence 4, UniProtKB-KW
- ZNF469 (zinc finger protein 469): confidence 5, MedlinePlus

Genes annotated directly: confidence 5, MedlinePlus | confidence 4, UniProtKB-KW (17):
ADAMTS2, AEBP1, B3GALT6, B4GALT7, C1R, C1S, CHST14, COL1A1, COL1A2, COL3A1, COL5A1, COL5A2, DSE, FKBP14, PLOD1, SLC39A13, TNXB

Further genes annotated to more specific terms (41):
- MBTPS2 (membrane bound transcription factor peptidase, site 2)
- FKBP10 (FKBP prolyl isomerase 10)
- FLNA (filamin A)
- CREB3L1 (cAMP responsive element binding protein 3 like 1)
- KCNE5 (potassium voltage-gated channel subfamily E regulatory subunit 5)
- TMEM38B (transmembrane protein 38B)
- COL4A5 (collagen type IV alpha 5 chain)
- CCDC134 (coiled-coil domain containing 134)
- SP7 (Sp7 transcription factor)
- PTPN22 (protein tyrosine phosphatase non-receptor type 22)
- IRF5 (interferon regulatory factor 5)
- WNT1 (Wnt family member 1)
- BLK (BLK proto-oncogene, Src family tyrosine kinase)
- ACSL4 (acyl-CoA synthetase long chain family member 4)
- COL4A4 (collagen type IV alpha 4 chain)
- BMP1 (bone morphogenetic protein 1)
- PLOD2 (procollagen-lysine,2-oxoglutarate 5-dioxygenase 2)
- MESD (mesoderm development LRP chaperone)
- SERPINH1 (serpin family H member 1)
- P3H1 (prolyl 3-hydroxylase 1)
- STAT4 (signal transducer and activator of transcription 4)
- IFITM5 (interferon induced transmembrane protein 5)
- COL4A3 (collagen type IV alpha 3 chain)
- BANK1 (B cell scaffold protein with ankyrin repeats 1)
- PHLDB1 (pleckstrin homology like domain family B member 1)
- SPARC (secreted protein acidic and cysteine rich)
- COL2A1 (collagen type II alpha 1 chain)
- KDELR2 (KDEL endoplasmic reticulum protein retention receptor 2)
- ANO5 (anoctamin 5)
- AMMECR1 (AMMECR nuclear protein 1)
- LRP5 (LDL receptor related protein 5)
- PPIB (peptidylprolyl isomerase B)
- MYH9 (myosin heavy chain 9)
- SPG7 (SPG7 matrix AAA peptidase subunit, paraplegin)
- TENT5A (terminal nucleotidyltransferase 5A)
- P4HB (prolyl 4-hydroxylase subunit beta)
- SERPINF1 (serpin family F member 1)
- SEC24D (SEC24 homolog D, COPII component)
- COL7A1 (collagen type VII alpha 1 chain)
- TNFSF4 (TNF superfamily member 4)
- CRTAP (cartilage associated protein)
